Compound: Furafylline
Species: Homo sapiens
Database: DSigDB
Evidence: PubChem bioassay activity

Targets (4):
- CYP1A2 (cytochrome P450 family 1 subfamily A member 2)
- KMT2A (lysine methyltransferase 2A): Potency 15.8489 uM
- MEN1 (menin 1): Potency 15.8489 uM
- NFKB1 (nuclear factor kappa B subunit 1): Potency 0.0631 uM
